Organism: Homo sapiens
Source: ChEA3, ARCHS4 co-expression library
Content: the 300 genes whose expression follows the factor's most closely across public RNA-seq samples

Co-expressed genes (300):
CD34, ROBO4, CDH5, KLK2, EGFL7, TIE1, PECAM1, CLEC14A, KLK4, BCL6B, FAM30B, MMRN2, NPR3, ECSCR, FGD5, FAM30C, MYB, MMRN1, ACVRL1, VWF, CD93, MACROH2A1, FLI1, HHIP, MSRB3,
ADGRL4, LMO2, SOCS2, CALCRL, HSPG2, PTPRB, SPINK2, SLC45A3, MYCT1, NKX3-1, EFEMP1, ANGPT1, SIM2, SOX18, OR51C1, SHANK3, PNPLA1, HHEX, FAM90A4P, POLR3GP2, CAT, CYYR1, MCAM, PLXND1, GUCY1A1,
ETV6, PRSS57, IFNWP4, SHE, FAM124B, NRIP1, TMPRSS2, TEK, AR, TRGV9, GATA2, CYTL1, SOX7, ENG, INKA1, SERPINB1, KDR, APLN, ICAM2, UTRN, AFF1, FLT4, ITGA9, NKX2-4, HTR1B,
HOXA9, ADCY4, OR51E2, SPEM1, CD164, VWFP1, ACP3, ESAM, LRRC70, FAM43A, OR4C48P, ZFP36L2, NFE2, LRRC75A, DIPK1B, ATP8B4, LRRC74A, PCDH12, TRPM8, FZD4, P2RX1, ETS2, ARHGDIB, ITGA5, PSORS1C2,
EMCN, LYL1, PEAR1, ZNF792, CERKL, STEAP2, MPL, RPS3A, XRCC6P5, DUX4L46, TARBP1, AOX2P, PLSCR4, RHOJ, RPL7P16, RASIP1, GCSAML, LAMA4, CDK6, FAM117A, RPL3, IQGAP2, DOCK6, ANO7, RPS6,
STING1, HOXA10, ELK3, FLT3, PPM1F, CPT1A, TM4SF18, SCARF1, HOXA7, DNTT, IGHJ2P, TRIL, CBFA2T3, JCAD, DYTN, BMP6, TGFBRAP1, PALMD, TSPAN32, CD74, PROM1, BCR, ARRB1, CLEC4GP1, TFEC,
HSPA12B, TESPA1, DLL4, PROCR, AMD1, TNFSF4, ZBED3, ANKRD28, GMFG, SMAD1, ZNF660, RCSD1, ARHGEF6, FAM90A10, FKBP1A, SEPTIN6, CRHBP, MFNG, EIF4E1B, EIF3E, DAPK1, NMI, MLXIP, SERPINB6, STAG3L3,
TAS2R19, NOTCH4, TUBB4BP5, BMX, ITGA4, PNRC1, DYRK1A, HYAL2, FAR2, CCDC42, GNA15, CARD8, CHRNA2, PRAC1, TGFBR2, SETDB2, ELMO1, GASK1B, ELK4, B4GALT6, ECE1, THBS1, PABPC1P12, ABCC4, OR10AA1P,
CASP2, ST8SIA6, SPON2, UBA7, CPXM1, SLC22A16, GAPT, EMID1, KRT18P38, BTK, ESM1, HOMER2, SMIM3, VPREB1, PREX2, DEPTOR, ADGRG6, ACSS1, TP53INP1, C2CD2, RUNX1, TXLNGY, VPREB3, ADGRF5, TTC24,
OR52Y1P, RPL9P8, ACP4, YBX3, HLA-DMA, PSORS1C1, IRAK3, CRYGD, RAG2, LAT2, LRRC32, MEIS1, TPM3P9, RNF220, RPL18A, PLVAP, EAF2, RPL5, TDRD1, SPN, SMIM24, VAV3, SYTL4, CLDN8, SLC37A1,
SLC17A9, ANGPT2, HTR1F, SERPINE1, AOX3P, SNRPGP13, HMHB1, SMARCA2, MYO18A, USP17L9P, RAMP2, MSI2, MBNL1, ZNF521, SLFN11, EDN1, DYNLT5, FGF16, FBLIM1, PAN3, EPAS1, MAML3, METTL21AP1, BST2, RALGAPA2,
TOP2B, MED12L, ZNF22, MCTP2, LPCAT2, ARID1B, LDB2, LAIR1, PGAM1, IGLL1, TESMIN, GFI1B, KLK3, USP17L6P, DPY19L2, ZNF577, SLC39A3, IFI16, ERGIC1, MZB1, PDGFB, LATS2, ATP6V0A2, NPR1, CRIM1

Transcription factor: ERG (ETS transcription factor ERG)
